Organism: Rattus norvegicus
Source: Gene Ontology annotations
Aspect: biological process
Evidence codes: ISO sequence orthology

Genes annotated directly (1):
- Bcl2l1 (Bcl2-like 1): acts upstream of or within, ISO

GO term: apoptotic process in bone marrow cell
The apoptotic process in cells in the bone marrow.
Identifier: GO:0071839
Synonyms: bone marrow cell apoptosis; bone marrow cell programmed cell death by apoptosis; killing of bone marrow cells; programmed cell death of bone marrow cells by apoptosis; programmed cell death, bone marrow cells
Parent terms: is a apoptotic process
